GO term: orotidine-5'-phosphate decarboxylase activity
Species: Bos taurus
Database: Gene Ontology annotations
Description: Catalysis of the reaction: H+ + orotidine 5'-phosphate = CO2 + UMP.
Identifier: GO:0004590
Parent terms: is a carboxy-lyase activity
Aspect: molecular function
Evidence codes: IBA biological aspect of ancestor; IEA electronic annotation; ISS sequence or structural similarity

Genes annotated directly (1):
- UMPS (uridine monophosphate synthetase): enables, IEA; ISS; IBA
